Gene list: GOBP_REGULATION_OF_EXTRINSIC_APOPTOTIC_SIGNALING_PATHWAY
Species: Homo sapiens
Database: MSigDB 2026.2.Hs, GO biological process
Description: regulation of extrinsic apoptotic signaling pathway
Exact source: GO:2001236

Members (123):
- ACSL5 (acyl-CoA synthetase long chain family member 5)
- ITGAV (integrin subunit alpha V)
- ICAM1 (intercellular adhesion molecule 1)
- TMC8 (transmembrane channel like 8)
- HTRA2 (HtrA serine peptidase 2)
- RIPK1 (receptor interacting serine/threonine kinase 1)
- GPX1 (glutathione peroxidase 1)
- TNFSF10 (TNF superfamily member 10)
- HTT (huntingtin)
- RFFL (ring finger and FYVE like domain containing E3 ubiquitin protein ligase)
- ATF3 (activating transcription factor 3)
- ACVR1 (activin A receptor type 1)
- BMP4 (bone morphogenetic protein 4)
- TRAF1 (TNF receptor associated factor 1)
- WWOX (WW domain containing oxidoreductase)
- LTBR (lymphotoxin beta receptor)
- PML (PML nuclear body scaffold)
- PMAIP1 (phorbol-12-myristate-13-acetate-induced protein 1)
- SIAH2 (siah E3 ubiquitin protein ligase 2)
- MIR199A1 (microRNA 199a-1)
- SERPINE1 (serpin family E member 1)
- HYAL2 (hyaluronidase 2)
- BCL2 (BCL2 apoptosis regulator)
- GRINA (glutamate ionotropic receptor NMDA type subunit associated protein 1)
- APP (amyloid beta precursor protein)
- MAPK7 (mitogen-activated protein kinase 7)
- ITGA6 (integrin subunit alpha 6)
- FYN (FYN proto-oncogene, Src family tyrosine kinase)
- MCL1 (MCL1 apoptosis regulator, BCL2 family member)
- TNF (tumor necrosis factor)
- SFRP2 (secreted frizzled related protein 2)
- RNF34 (ring finger protein 34)
- PPP2R1B (protein phosphatase 2 scaffold subunit Abeta)
- FAIM2 (Fas apoptotic inhibitory molecule 2)
- LTB (lymphotoxin beta)
- TNFSF14 (TNF superfamily member 14)
- PSME3 (proteasome activator subunit 3)
- IGF1 (insulin like growth factor 1)
- FGG (fibrinogen gamma chain)
- NRP1 (neuropilin 1)
- TLR6 (toll like receptor 6)
- DEPTOR (DEP domain containing MTOR interacting protein)
- SFRP1 (secreted frizzled related protein 1)
- G0S2 (G0/G1 switch 2)
- SRC (SRC proto-oncogene, non-receptor tyrosine kinase)
- ZMYND11 (zinc finger MYND-type containing 11)
- TNFAIP3 (TNF alpha induced protein 3)
- SCRT2 (scratch family transcriptional repressor 2)
- IL1A (interleukin 1 alpha)
- FGA (fibrinogen alpha chain)
- MADD (MAP kinase activating death domain)
- SNAI2 (snail family transcriptional repressor 2)
- PARK7 (Parkinsonism associated deglycase)
- LGALS3 (galectin 3)
- MAP2K5 (mitogen-activated protein kinase kinase 5)
- PF4 (platelet factor 4)
- FAIM (Fas apoptotic inhibitory molecule)
- TNFRSF12A (TNF receptor superfamily member 12A)
- BIRC6 (baculoviral IAP repeat containing 6)
- PHIP (PHIP subunit of CUL4-Ring ligase complex)
- IFI6 (interferon alpha inducible protein 6)
- CYLD (CYLD lysine 63 deubiquitinase)
- CAV1 (caveolin 1)
- DEDD2 (death effector domain containing 2)
- BCL2L14 (BCL2 like 14)
- SH3RF1 (SH3 domain containing ring finger 1)
- SCG2 (secretogranin II)
- GPER1 (G protein-coupled estrogen receptor 1)
- INHBA (inhibin subunit beta A)
- MIR142 (microRNA 142)
- PAK2 (p21 (RAC1) activated kinase 2)
- DDX3X (DEAD-box helicase 3 X-linked)
- BRCA1 (BRCA1 DNA repair associated)
- TMBIM1 (transmembrane BAX inhibitor motif containing 1)
- TRAF2 (TNF receptor associated factor 2)
- BCL2L1 (BCL2 like 1)
- TNFSF12 (TNF superfamily member 12)
- FADD (Fas associated via death domain)
- CFLAR (CASP8 and FADD like apoptosis regulator)
- LTA (lymphotoxin alpha)
- NOS3 (nitric oxide synthase 3)
- FGB (fibrinogen beta chain)
- PYCARD (PYD and CARD domain containing)
- AKT1 (AKT serine/threonine kinase 1)
- AGT (angiotensinogen)
- IL1B (interleukin 1 beta)
- RELA (RELA proto-oncogene, NF-kB subunit)
- FEM1B (fem-1 homolog B)
- FASLG (Fas ligand)
- RET (ret proto-oncogene)
- GSK3B (glycogen synthase kinase 3 beta)
- TLR4 (toll like receptor 4)
- AR (androgen receptor)
- BMP5 (bone morphogenetic protein 5)
- PELI3 (pellino E3 ubiquitin protein ligase family member 3)
- BID (BH3 interacting domain death agonist)
- GDNF (glial cell derived neurotrophic factor)
- MIR221 (microRNA 221)
- HMOX1 (heme oxygenase 1)
- TERT (telomerase reverse transcriptase)
- TNFSF11 (TNF superfamily member 11)
- TCF7L2 (transcription factor 7 like 2)
- BCL10 (BCL10 immune signaling adaptor)
- HSPA1B (heat shock protein family A (Hsp70) member 1B)
- UNC5B (unc-5 netrin receptor B)
- AGTR2 (angiotensin II receptor type 2)
- CSF2 (colony stimulating factor 2)
- NRG1 (neuregulin 1)
- THBS1 (thrombospondin 1)
- TGFBR1 (transforming growth factor beta receptor 1)
- TNFSF15 (TNF superfamily member 15)
- GATA1 (GATA binding protein 1)
- PEA15 (proliferation and apoptosis adaptor protein 15)
- MIR222 (microRNA 222)
- CD40LG (CD40 ligand)
- ITM2C (integral membrane protein 2C)
- ARHGEF2 (Rho/Rac guanine nucleotide exchange factor 2)
- GSTP1 (glutathione S-transferase pi 1)
- HSPA1A (heat shock protein family A (Hsp70) member 1A)
- KLF4 (KLF transcription factor 4)
- STX4 (syntaxin 4)
- NOL3 (nucleolar protein 3)
- SP100 (SP100 nuclear body protein)
